Organism: Homo sapiens
Source: ChEA3, GTEx co-expression library
Content: the 300 genes whose expression follows the factor's most closely across GTEx samples

Co-expressed genes (300):
SLC1A6, GRID2, ARHGEF33, ZNF385C, MIR9-3HG, GNG13, PPP1R17, CATSPER2, MAPKBP1, SLX4, OPRM1, TDRKH, TDRD6, TLCD3B, KCTD2, PCDHA9, C16orf86, SKOR1, PCP2, STRC, ZNF821, CACNA1G, TRIM17, POMT1, FAM135B,
ABCG4, EZHIP, SCNN1D, PLD6, PVALB, SUGP2, ZNF653, WDR97, POLE, ASIC3, FAM153CP, CRAMP1, GRID2IP, IGDCC3, LETM2, C1orf146, CIC, SCAND3, KASH5, ZIC5, TRIM67, KCNC1, PPIP5K1, LAS1L, CCDC175,
PIP5K1C, CA8, ZIC3, FAT2, MIR124-1HG, PKD1, IGLON5, POLB, TMEM145, GFY, PLEKHD1, PHTF1, MADD, MORN1, NRXN2, ADAM11, SPTAN1, SLF1, MMP24, SYCE1, XKR7, TMEM132E, KCNK9, RAB3IP, BARHL2,
AKAIN1, PGP, RHOXF1, CELSR3, ABCA17P, MTCL1, MYT1L-AS1, NDUFA6-DT, TLX3, BTBD18, PPFIA4, PAXIP1, MICAL2, CDYL2, CCDC180, RAPGEF6, SLC35F4, GRK4, SPOCK2, CDH18, HLTF, ZP2, EN2, RETREG2, MCMDC2,
CBLN1, MYT1, GRM1, UBTD2, LHX5, MEGF11, CARMIL3, CABLES2, PIAS4, BRME1, CACNA1A, BRICD5, PCDHGC4, LINC00533, LINC02125, GRIN2C, HECTD4, UNCX, STPG1, ATXN2L, MTCL2, CACNA1B, PAFAH1B1, TMEM266, ZFYVE28,
ARHGEF11, C20orf204, LINC00304, RAC3, SHF, CACNG2, GRM4, DHX30, RADIL, ZNF382, NISCH, PLK5, SRRM3, SRRM4, LSM14B, KLC2, BARHL1, SRSF12, DISP2, MAPK8IP3, CNPY1, DDX25, VPS53, ANKRD13B, SLC8A2,
TEX101, PDRG1, ZIC4, SYNGR4, LINC02396, CEP76, AMH, CCDC73, MEIOSIN, FMR1NB, ENO2, GABRD, GLRA2, SYCP3, SSX3, ZFHX2, HEATR4, PPM1E, MAST1, SBK1, FAM216A, CDH22, STAG3, SNAPC4, SRGAP3,
CCDC183, GRIK5, SHISA8, ZCWPW1, GPR137C, DAZL, PRR23B, WSCD2, CBLN3, PTPRR, KLHL3, PCBP3, NPTX1, FGF3, CHTF18, PCDHA8, MEIOB, UPF3A, PRR23A, DRC5, PCLO, LRRC37B, UNC80, LINC02693, CFAP74,
SYCP1, CPLX4, TEKTIP1, VSX1, ALS2, TMC2, DMRT1, MAGEC2, DMRTC2, DAB2IP, USP42, DPY19L2P4, PPP6R2, TSPYL6, RBMXL3, CCDC172, ZNF709, TRPM3, ZIC2, PRR19, PAGE1, SLC7A4, SMC1B, C5orf47, TEX14,
LINC00554, CTCFL, CAMK4, SPO11, SLC25A41, ADNP-AS1, PTDSS2, SYT2, ABCB9, DGCR8, SFI1, SBF1, TRIM9, MOV10L1, ASZ1, DCAF4L2, MAGEA4, PRRC2A, PRDM9, RASGEF1C, PASD1, ADAM22, TRIM60, DPEP3, CSRNP2,
TERB1, PRAME, DGCR5, SSX2IP, MAGEC1, TDRG1, STK31, TOPAZ1, PRRT2, SPTBN4, NHLH2, RAD51AP2, CAMKK2, SRGAP3-AS3, SLC12A5, SPTBN2, MAGEA8, MAGEB6, DCAF4L1, ANHX, PRKCZ-AS1, C18orf63, MAJIN, MAGEB2, GABRA6,
CA10, ESX1, TFDP3, RNF17, PARD6A, MAP3K9, MAGEA3, PRR35, ACTL8, ELAVL3, SCN2A, L3MBTL1, PAX6, THOP1, MDGA1, PISD, AZIN2, PIAS2, MATCAP2, GRIK2, MAGEB1, LINC02552, GALNT9, BSPH1, MROH8

Transcription factor: SKOR2 (SKI family transcriptional corepressor 2)
